aminomuconate-semialdehyde dehydrogenase (NAD+) activity
Bos taurus, Gene Ontology annotations

Catalysis of the reaction: H2O + NAD+ + 2-aminomuconate semialdehyde = NADH + 2-amino-muconate.

Identifier: GO:0047102
Parent terms: is a aldehyde dehydrogenase (NAD+) activity
Aspect: molecular function
Evidence codes: IEA electronic annotation; ISS sequence or structural similarity

Genes annotated directly (1):
- ALDH8A1 (aldehyde dehydrogenase 8 family member A1): enables, IEA; ISS
